negative regulation of cellular response to transforming growth factor beta stimulus
Homo sapiens, Harmonizome dataset GO Biological Process Annotations

Link: http://amigo.geneontology.org/amigo/term/GO:1903845
Set type: biological process
Association: gene-biological process associations from curated gene annotations
Measurement: association by literature curation

Genes (71):
TGFBR1, CRIPTO, HSPA5, DAND5, XPO1, CD109, CHST11, SMAD3, WNT1, PIN1, LTBP1, SKIL, UBA52, FBN2, PBLD, USP15, ZFYVE9, SNX25, MTMR4, HTRA4, FBN1, ONECUT1, VASN, SMURF1, HTRA3,
UBC, ASPN, HTRA1, STUB1, ONECUT2, UCHL5, SKI, NKX2-1, SMAD7, TGFB1, PDPK1, PEG10, SMAD6, PPM1A, TGFB1I1, SKOR2, SNX6, SIRT1, FAM89B, STRAP, CIDEA, LEMD3, BCL9L, UBB, LDLRAD4,
TP53, PMEPA1, GLG1, TGFBR3, SKOR1, PPP1R15A, TGFB3, NEDD4L, SMAD2, PPP1CB, PRDM16, CAV2, TGFBR2, EID2, ADAM17, ADAMTSL2, PPP1CA, BAMBI, SMURF2, RPS27A, PPP1CC
